# Hearing loss bilateral

Organism: Mus musculus
Source: miEAA, MNDR precursor

microRNAs (74):
- mmu-let-7b
- mmu-let-7c-1
- mmu-let-7e
- mmu-let-7i
- mmu-mir-101a
- mmu-mir-10b
- mmu-mir-1198
- mmu-mir-1247
- mmu-mir-128-1
- mmu-mir-130a
- mmu-mir-130b
- mmu-mir-132
- mmu-mir-146a
- mmu-mir-146b
- mmu-mir-147
- mmu-mir-148a
- mmu-mir-148b
- mmu-mir-149
- mmu-mir-152
- mmu-mir-155
- mmu-mir-15a
- mmu-mir-181b-1
- mmu-mir-182
- mmu-mir-185
- mmu-mir-186
- mmu-mir-187
- mmu-mir-190a
- mmu-mir-190b
- mmu-mir-1933
- mmu-mir-193a
- mmu-mir-1943
- mmu-mir-1948
- mmu-mir-195a
- mmu-mir-1968
- mmu-mir-200b
- mmu-mir-205
- mmu-mir-210
- mmu-mir-212
- mmu-mir-222
- mmu-mir-224
- mmu-mir-25
- mmu-mir-27a
- mmu-mir-27b
- mmu-mir-298
- mmu-mir-29b-1
- mmu-mir-301a
- mmu-mir-3057
- mmu-mir-3066
- mmu-mir-3068
- mmu-mir-3069
- mmu-mir-3091
- mmu-mir-30b
- mmu-mir-320
- mmu-mir-328
- mmu-mir-335
- mmu-mir-34a
- mmu-mir-34b
- mmu-mir-34c
- mmu-mir-365-2
- mmu-mir-410
- mmu-mir-425
- mmu-mir-450b
- mmu-mir-455
- mmu-mir-467d
- mmu-mir-5107
- mmu-mir-574
- mmu-mir-582
- mmu-mir-598
- mmu-mir-671
- mmu-mir-677
- mmu-mir-873a
- mmu-mir-92a-1
- mmu-mir-96
- mmu-mir-98
